Organism: Drosophila melanogaster
Source: Alliance of Genome Resources curated wild-type expression

Genes expressed here (1):
- Ald1 (Aldolase 1): (adult stage, in situ reporter)

Further genes annotated to more specific terms (1):
PlexB

Structure: adult protocerebral bridge 1 glomerulus-fan-shaped body-lateral accessory lobe neuron
Adult central complex neuron that connects a glomerulus of the protocerebral bridge (PB) to a column of the fan-shaped body (FB) and then exits the FB laterally to arborize in the lateral accessory lobe (Hanesch et al., 1989; Lin et al., 2013; Wolff et al., 2015; Hulse et al., 2021). Dendritic arborizations are found throughout the targeted PB glomerulus, but in some cases may extend into neighboring glomeruli (Wolff et al., 2015; Hulse et al., 2021). Arbors in the FB are mainly postsynaptic or mixed and arbors outside of the PB and FB are mainly presynaptic for most of these cell types (Hulse et al., 2021). These neurons follow an approximate nine-column organization in the fan-shaped body (Hulse et al., 2021).
Identifier: FBbt:00003635
Synonyms: pb-fb-idfp neuron; pb-fb-vbo neuron; PFI neuron
Parent terms: is a supraesophageal ganglion neuron; is a fan-shaped body extrinsic columnar neuron
Child terms with annotated genes: adult protocerebral bridge 1 glomerulus-fan-shaped body-round body neuron (1)
